Organism: Homo sapiens
Source: Human Phenotype Ontology gene annotations

Genes with this phenotype in their diseases (5):
- COL2A1 (collagen type II alpha 1 chain): Kniest dysplasia (ORPHA:485, very frequent)
- GALNS (galactosamine (N-acetyl)-6-sulfatase): mucopolysaccharidosis type 4A (OMIM:253000)
- GLB1 (galactosidase beta 1): mucopolysaccharidosis type 4B (OMIM:253010)
- GNPTAB (N-acetylglucosamine-1-phosphate transferase subunits alpha and beta): Mucolipidosis type III alpha/beta (ORPHA:423461, frequent)
- NGLY1 (N-glycanase 1): congenital disorder of deglycosylation 1 (OMIM:615273, 1/1)

Phenotype: Keratan sulfate excretion in urine
An increased concentration of keratan sulfate in the urine.
Identifier: HP:0012069
Synonyms: Keratan sulphate excretion in urine
Parent terms: is a Mucopolysacchariduria
